Organism: Homo sapiens
Source: miEAA, NPInter mature

microRNAs (147):
hsa-miR-100-3p, hsa-miR-103b, hsa-miR-106a-3p, hsa-miR-106b-3p, hsa-miR-10a-3p, hsa-miR-1183, hsa-miR-1205, hsa-miR-1208, hsa-miR-1226-3p, hsa-miR-124-3p, hsa-miR-126-3p, hsa-miR-1264, hsa-miR-1271-5p, hsa-miR-1278, hsa-miR-1279, hsa-miR-1286, hsa-miR-1305, hsa-miR-1323, hsa-miR-134-5p, hsa-miR-138-2-3p, hsa-miR-144-3p, hsa-miR-146a-3p, hsa-miR-146b-3p, hsa-miR-153-3p, hsa-miR-17-3p,
hsa-miR-183-3p, hsa-miR-186-3p, hsa-miR-18b-3p, hsa-miR-190a-5p, hsa-miR-190b-5p, hsa-miR-1911-3p, hsa-miR-192-3p, hsa-miR-198, hsa-miR-203a-3p, hsa-miR-205-3p, hsa-miR-2053, hsa-miR-20a-3p, hsa-miR-20b-3p, hsa-miR-2114-3p, hsa-miR-214-3p, hsa-miR-215-5p, hsa-miR-219a-2-3p, hsa-miR-221-3p, hsa-miR-222-3p, hsa-miR-224-3p, hsa-miR-25-3p, hsa-miR-297, hsa-miR-301a-3p, hsa-miR-301b-3p, hsa-miR-302a-3p,
hsa-miR-302f, hsa-miR-3065-3p, hsa-miR-30a-3p, hsa-miR-30b-3p, hsa-miR-30c-1-3p, hsa-miR-30d-3p, hsa-miR-30e-3p, hsa-miR-3121-3p, hsa-miR-3130-3p, hsa-miR-3133, hsa-miR-3143, hsa-miR-3163, hsa-miR-3182, hsa-miR-3190-5p, hsa-miR-320a-3p, hsa-miR-320b, hsa-miR-320c, hsa-miR-320d, hsa-miR-323a-3p, hsa-miR-335-3p, hsa-miR-34c-3p, hsa-miR-367-3p, hsa-miR-369-3p, hsa-miR-373-3p, hsa-miR-374a-3p,
hsa-miR-374b-3p, hsa-miR-424-3p, hsa-miR-4269, hsa-miR-4272, hsa-miR-4281, hsa-miR-4282, hsa-miR-4292, hsa-miR-4297, hsa-miR-4308, hsa-miR-4320, hsa-miR-4325, hsa-miR-449b-3p, hsa-miR-452-3p, hsa-miR-455-3p, hsa-miR-493-3p, hsa-miR-494-3p, hsa-miR-495-3p, hsa-miR-499a-3p, hsa-miR-500a-3p, hsa-miR-506-3p, hsa-miR-508-3p, hsa-miR-509-3-5p, hsa-miR-509-3p, hsa-miR-511-5p, hsa-miR-512-3p,
hsa-miR-513c-5p, hsa-miR-514b-3p, hsa-miR-516a-3p, hsa-miR-516b-3p, hsa-miR-519d-3p, hsa-miR-520f-3p, hsa-miR-520g-3p, hsa-miR-520h, hsa-miR-522-3p, hsa-miR-526b-3p, hsa-miR-543, hsa-miR-544a, hsa-miR-545-3p, hsa-miR-548a-3p, hsa-miR-548a-5p, hsa-miR-548b-3p, hsa-miR-548c-3p, hsa-miR-548d-3p, hsa-miR-548e-3p, hsa-miR-548f-3p, hsa-miR-548g-3p, hsa-miR-548h-5p, hsa-miR-548i, hsa-miR-548j-5p, hsa-miR-548l,
hsa-miR-548n, hsa-miR-548o-3p, hsa-miR-548p, hsa-miR-548t-5p, hsa-miR-548v, hsa-miR-548w, hsa-miR-548x-3p, hsa-miR-551b-3p, hsa-miR-559, hsa-miR-590-3p, hsa-miR-607, hsa-miR-616-3p, hsa-miR-621, hsa-miR-634, hsa-miR-655-3p, hsa-miR-7-1-3p, hsa-miR-7-2-3p, hsa-miR-769-3p, hsa-miR-888-3p, hsa-miR-9-3p, hsa-miR-93-3p, hsa-miR-99b-3p

microRNA set: ITGB1
